# lipase activity

Organism: Xenopus tropicalis
Source: Gene Ontology annotations
Aspect: molecular function
Evidence codes: IBA biological aspect of ancestor; IEA electronic annotation; ISS sequence or structural similarity

Catalysis of the hydrolysis of a lipid.

Genes annotated directly (2):
- lipa (lipase A, lysosomal acid, cholesterol esterase): enables, IBA
- abhd11 (abhydrolase domain containing 11): enables, ISS

Genes annotated directly: enables, IEA (22):
pnliprp3, LOC394967, LOC100488279, lipg, plb1, plcg2, LOC100489174, lipc, LOC100487482, LOC779885, LOC101732808, ldah, lipe, lpl, LOC100487643, pla1a, pnliprp2, LOC100486017, pnlip, lipi, LOC100486161, pnliprp1

Further genes annotated to more specific terms (89):
aadac, abhd1, abhd12, abhd12b, abhd15, abhd16a, abhd2, abhd3, abhd4, abhd5, abhd6, abhd8, cel, cel.2, dagla, daglb, ddhd1, ddhd2, enpp2, gdpd1, gdpd3, gdpd5, gpld1, jmjd7-pla2g4b, LOC100488276,
LOC100492072, LOC100492667, LOC100495765, LOC100496658, LOC101733311, LOC116406655, LOC116406863, LOC116407702, LOC116407767, LOC116408214, mest, mgll, napepld, oc90, pla2g10, pla2g12a, pla2g12b, pla2g15, pla2g1b, pla2g1bl, pla2g2d, pla2g2e, pla2g3, pla2g4a, pla2g4d,
pla2g4f, pla2g6, plaat1, plaat3, plaat4, plbd2, plcb1, plcb2, plcb3, plcb4, plcd1, plcd3, plcd4, plce1, plcg1, plch1, plch2, plcl1, plcl2, pld1, pld2, pld6, pnpla1, pnpla2, pnpla3,
pnpla4, pnpla6, pnpla7, pnpla8, prdx6, proca1, sec23ip, smpd1, smpd2, smpd3, smpd4, smpd5l, smpdl3a, smpdl3b

Identifier: GO:0016298
Parent terms: is a hydrolase activity, acting on ester bonds
Child terms with annotated genes: sterol ester esterase activity (4); triacylglycerol lipase activity (29); monoacylglycerol lipase activity (11); galactolipase activity (2); phospholipase activity (91)
